MP_ABNORMAL_MYOCARDIAL_FIBER_LENGTH
Mus musculus, MSigDB 2026.2.Mm, Mammalian Phenotype Ontology

any anomaly in the end to end extent along the long axis of a myocardial fiber or average length of myocarial fibers

Exact source: MP:0015065

Members (7):
Ttn, Ddr2, Actc1dt, Myl2, Lep, Lemd2, Lrrc10
